# HIC2 (HIC ZBTB transcriptional repressor 2)

Organism: Homo sapiens
Source: ChEA3 tissue library, fibroblast
Content: genes co-expressed with the factor in samples of this tissue

Co-expressed genes (300):
CBX2, AFDN, IGF2BP1, RCC2, AIF1L, VRTN, MEX3A, CCDC88C, JPH1, F11R, GPR27, VANGL2, LIN28B, RCOR2, RP5-862P8.2, SYT6, SALL4, KDM1A, CELSR3, NALF2, HOOK1, WNK2, LRATD2, DENND1C, CAMSAP3,
KDF1, SALL2, TUBB2B, LIN28A, N4BP3, PHF21B, MYCN, ZIC2, CECR2, EPB41, CAMKV, TRIM71, CACNA2D2, SEPHS1, CKMT1B, CRIPTO, RIMS4, SMARCC1, SPTBN2, FGFR2, KCNQ2, PHC1, PARP1, CKMT1A, SBK1,
TRIM24, COBL, JARID2, CXADR, NKAIN1, SINHCAF, ESRP1, ARID3B, FAM169A, DSG2, CUX2, STK26, MARCKSL1, ADD2, LAPTM4B, RNF44, CACNA1B, GABRB3, NBEAL2, KIF21B, CGNL1, PDZD4, EPCAM, ST6GAL1, B4GALNT3,
GLDC, KLHL23, BEND4, ACVR2B, CHD7, DUSP16, PRSS50, MAL2, MAP7, NUP210, CLDN6, KIF26A, LSR, PRSS45P, SPINT1, KCNK5, SORL1, JPH3, CD24, TENT5B, ZIC3, AP1M2, TC2N, LRRN1, IGSF9B,
NECTIN1, DIPK1B, CDC25A, TTC9, PCDH1, C13orf42, GOLGA2P7, SLC7A3, NUP205, RAC3, STRBP, ILF3, FNBP1L, PROM1, LINGO1, HSD11B2, DSC2, SEMA6A, PALD1, TICRR, CALB1, CRIP3, TMEM125, GRIK5, IQGAP2,
CBLC, GRID2, USP44, FRAT2, PIM2, VWDE, IL17RD, TDRP, CDS1, ZSCAN10, YBX2, LRBA, ZNF711, NASP, CNTNAP2, TRIM28, GRIP1, TUNAR, SLC16A9, PATZ1, HCN4, HNRNPA1, ARHGEF16, RPS6KA1, WSCD1,
P2RY1, EMX1, NSD1, SMARCD1, TMEM151B, MBTD1, CDK18, USP9X, VASH2, ANP32A, BCL9, GRK3, CGN, FGFR4, SOX2, EPHA1, GALNT17, GPRIN2, PRKCQ, SERBP1, ZDHHC22, SEMA4D, TET1, L1TD1, EPHX3,
CLDN7, ZFP42, MYO3A, HMGB3, UGT3A2, OTX2, ZNF423, ZNF204P, MDN1, ENTREP2, PROKR1, AKAP1, SNRPN, XKR7, PRSS8, NMRK2, RHPN1, ADGRL1, BCR, ADGRV1, PODXL, CBS, PLEKHG4B, COL9A3, POU2F1,
ARVCF, ZBED10P, PPP1R16B, LRRC8B, CHST4, IGDCC3, DNMT3B, FBN3, IGLON5, DENND11, SMO, TAF4B, PTPN6, SLC16A1, PNMA3, ENTREP1, GPC3, CRABP1, MERTK, TTLL4, RBPMS2, NUDT10, CDC42BPG, GPC4, EPB41L4B,
TNFRSF8, FXYD6, IGF2BP3, MAPK4, ARHGAP19, CACNG5, LLGL2, HTR7, ZBTB39, NIPSNAP1, ARFGEF3, ALPL, ZNF48, TCF15, PROK2, RBM38, RBM47, RIMS3, KCNG3, GRB7, NELL2, CNMD, SEPTIN3, PDE7A, LARGE2,
PTPRZ1, NKX1-2, AASS, SOX13, TERF1, FOXD3, ATP8A1, CNOT1, UNC13A, ARHGAP4, LPCAT1, RAB11FIP4, IGSF21, PHC1P1, COL26A1, LCK, FBXL19, FGFBP3, RBM12, CDH1, ADCY1, PAICS, RP11-364B14.3, PRDM14, TOMM20,
WNK3, FHIP1A, PRKX, PLCH1, LHFPL4, FHDC1, PELP1, TCF3, LIG3, MAP3K9, PACSIN1, LRRC61, RPRD1A, GLT1D1, PPM1H, CRKL, KDR, CRYGFP, KDM6A, TUBBP5, JADE1, CDH3, SLC2A3, SLC25A29, PPM1E
